GO term: regulation of rRNA stability
Species: Canis lupus familiaris
Database: Gene Ontology annotations
Description: Any process that modulates the propensity of rRNA molecules to degradation. Includes processes that both stabilize and destabilize rRNAs.
Identifier: GO:0044357
Synonyms: regulation of ribosomal RNA stability
Parent terms: is a regulation of RNA stability; is a regulation of rRNA catabolic process
Aspect: biological process
Evidence codes: IEA electronic annotation

Genes annotated directly (1):
- DDX49 (DEAD-box helicase 49): involved in, IEA
